positive regulation of type 2 mitophagy
Mus musculus, Gene Ontology annotations

Any process that activates or increases the frequency, rate or extent of type 2 mitophagy.

Identifier: GO:1905091
Synonyms: positive regulation of Park2-mediated stimulation of mitophagy in response to mitochondrial depolarization; positive regulation of parkin-mediated stimulation of mitophagy in response to mitochondrial depolarization; positive regulation of PRKN-mediated stimulation of mitophagy in response to mitochondrial depolarization
Parent terms: is a positive regulation of mitophagy; is a regulation of type 2 mitophagy
Regulates: positively regulates type 2 mitophagy
Aspect: biological process
Evidence codes: IDA direct assay; IEA electronic annotation; IGI genetic interaction; IMP mutant phenotype; ISO sequence orthology

Genes annotated directly (7):
- Cdc37 (cell division cycle 37): involved in, IDA PMID:21855797
- Vdac1 (voltage-dependent anion channel 1): involved in, IEA; ISO
- Hdac6 (histone deacetylase 6): involved in, IGI with UniProtKB:Q9JK66 PMID:20457763
- Gba1 (glucosylceramidase beta 1): acts upstream of or within, IMP (occurs in midbrain; occurs in neuron; occurs in midbrain; occurs in astrocyte) PMID:23707074
- Mul1 (mitochondrial ubiquitin ligase activator of NFKB 1): involved in, IMP PMID:24709290
- Pink1 (PTEN induced putative kinase 1): involved in, IEA; ISO
- Prkn (parkin RBR E3 ubiquitin protein ligase): involved in, IEA; ISO

Genes annotated directly: involved in, ISO (4):
Atp5if1, Hk2, Huwe1, Tomm7

Complexes and other annotated entities (1):
- HSP90B-CDC37 chaperone complex: involved in, IDA PMID:21855797
